# Regulation of Chemokine (C-C Motif) Ligand 5 Production (GO:0071649)

Organism: Homo sapiens
Source: Enrichr library GO Biological Process 2026
Set type: genes annotated to a Gene Ontology biological process
Resource: http://www.geneontology.org/

Genes (9):
- ADCYAP1 (adenylate cyclase activating polypeptide 1)
- DDX3X (DEAD-box helicase 3 X-linked)
- DEFB124 (defensin beta 124)
- IL10 (interleukin 10)
- MAVS (mitochondrial antiviral signaling protein)
- MUL1 (mitochondrial E3 ubiquitin protein ligase 1)
- OAS3 (2'-5'-oligoadenylate synthetase 3)
- SIRPA (signal regulatory protein alpha)
- TICAM2 (TIR domain containing adaptor molecule 2)
